# threonine aldolase activity

Organism: Macaca mulatta
Source: Gene Ontology annotations
Aspect: molecular function
Evidence codes: IEA electronic annotation

Catalysis of the reaction: L-threonine = glycine + acetaldehyde.

Genes annotated directly (1):
- SHMT1 (serine hydroxymethyltransferase 1): enables, IEA

Identifier: GO:0004793
Synonyms: L-threonine aldolase activity
Parent terms: is a aldehyde-lyase activity
Child terms with annotated genes: L-allo-threonine aldolase activity (1)
